# acetaldehyde dehydrogenase (NAD+) activity

Organism: Mus musculus
Source: Gene Ontology annotations
Aspect: molecular function
Evidence codes: IEA electronic annotation; ISO sequence orthology; ISS sequence or structural similarity

Catalysis of the reaction: acetaldehyde + NAD+ + H2O = acetate + NADH + 2 H+.

Genes annotated directly (5):
- Aldh1b1 (aldehyde dehydrogenase 1 family, member B1): enables, IEA; ISO
- Aldh1a7 (aldehyde dehydrogenase family 1, subfamily A7): enables, ISO
- Aldh1a1 (aldehyde dehydrogenase family 1, subfamily A1): enables, ISS; IEA; ISO
- Aldh9a1 (aldehyde dehydrogenase 9, subfamily A1): enables, ISS; IEA; ISO
- Aldh2 (aldehyde dehydrogenase 2, mitochondrial): enables, IEA; ISO

Identifier: GO:0140087
Parent terms: is a aldehyde dehydrogenase (NAD+) activity
